Organism: Homo sapiens
Source: Harmonizome dataset Guide to Pharmacology Chemical Ligands of Receptors
Set type: ligand (chemical)
Association: receptor-ligand (chemical) associations by expert curation
Measurement: association by literature curation

Genes (12):
- ASIC1 (acid sensing ion channel subunit 1)
- CACNA1A (calcium voltage-gated channel subunit alpha1 A)
- CACNA1E (calcium voltage-gated channel subunit alpha1 E)
- CACNA1G (calcium voltage-gated channel subunit alpha1 G)
- CACNA1H (calcium voltage-gated channel subunit alpha1 H)
- CACNA1I (calcium voltage-gated channel subunit alpha1 I)
- CATSPER1 (cation channel sperm associated 1)
- CATSPER2 (cation channel sperm associated 2)
- CATSPER3 (cation channel sperm associated 3)
- CATSPER4 (cation channel sperm associated 4)
- PKD2 (polycystin 2, transient receptor potential cation channel)
- TRPC3 (transient receptor potential cation channel subfamily C member 3)

Gene list: Ni2+
Link: http://www.guidetopharmacology.org/GRAC/LigandDisplayForward?ligandId=2476
